congenital muscular dystrophy due to integrin alpha-7 deficiency
Danio rerio, Alliance of Genome Resources disease annotations

A congenital muscular dystrophy characterized by autosomal recessive inheritance that has material basis in compound heterozygous mutation in the ITGA7 gene on chromosome 12q13.

Identifier: DOID:0110639
Synonyms: congenital muscular dystrophy due to ITGA7 deficiency; congenital muscular dystrophy, ITGA7-related; congenital muscular dystrophy with integrin alpha-7 deficiency; congenital muscular dystrophy with ITGA7 deficiency; congenital myopathy due to Integrin Alpha-7 deficiency
Parent terms: is a congenital muscular dystrophy; is a autosomal recessive disease
Evidence codes: IEA electronic annotation

Associated genes (1):
- itga7 (integrin subunit alpha 7): implicated via orthology, IEA based on ITGA7 (Hsa), Itga7 (Mmu)
